GO term: hydrolase activity, acting on halide bonds, in C-halide compounds
Species: Pseudomonas aeruginosa PAO1
Database: Gene Ontology annotations
Description: Catalysis of the hydrolysis of any halide bond in substances containing halogen atoms in organic linkage.
Identifier: GO:0019120
Parent terms: is a hydrolase activity, acting on halide bonds
Aspect: molecular function
Evidence codes: IEA electronic annotation

Genes annotated directly (1):
- PA0810 (haloacid dehalogenase): enables, IEA
